# postsynapse (GO:0098794)

Organism: Homo sapiens
Source: miEAA, GO Annotations indirect mature

microRNAs (776):
hsa-let-7a-3p, hsa-let-7a-5p, hsa-let-7b-3p, hsa-let-7b-5p, hsa-let-7c-5p, hsa-let-7d-5p, hsa-let-7e-5p, hsa-let-7f-1-3p, hsa-let-7f-2-3p, hsa-let-7f-5p, hsa-let-7g-5p, hsa-let-7i-5p, hsa-miR-1-3p, hsa-miR-101-3p, hsa-miR-101-5p, hsa-miR-106a-5p, hsa-miR-106b-5p, hsa-miR-10a-5p, hsa-miR-1178-5p, hsa-miR-1182, hsa-miR-1185-1-3p, hsa-miR-1185-2-3p, hsa-miR-1200, hsa-miR-1207-5p, hsa-miR-122-5p,
hsa-miR-1227-5p, hsa-miR-1233-5p, hsa-miR-1236-3p, hsa-miR-1238-3p, hsa-miR-124-3p, hsa-miR-1249-5p, hsa-miR-1250-3p, hsa-miR-1251-3p, hsa-miR-1252-3p, hsa-miR-1256, hsa-miR-125a-3p, hsa-miR-125b-1-3p, hsa-miR-125b-2-3p, hsa-miR-125b-5p, hsa-miR-126-5p, hsa-miR-1260a, hsa-miR-1260b, hsa-miR-1264, hsa-miR-1266-5p, hsa-miR-1273h-5p, hsa-miR-1276, hsa-miR-128-1-5p, hsa-miR-128-2-5p, hsa-miR-128-3p, hsa-miR-129-1-3p,
hsa-miR-129-2-3p, hsa-miR-129-5p, hsa-miR-1293, hsa-miR-1304-3p, hsa-miR-1305, hsa-miR-130a-3p, hsa-miR-130a-5p, hsa-miR-130b-3p, hsa-miR-130b-5p, hsa-miR-133a-5p, hsa-miR-133b, hsa-miR-1343-3p, hsa-miR-1343-5p, hsa-miR-136-3p, hsa-miR-136-5p, hsa-miR-137-3p, hsa-miR-138-2-3p, hsa-miR-140-5p, hsa-miR-141-5p, hsa-miR-142-3p, hsa-miR-142-5p, hsa-miR-144-3p, hsa-miR-146a-3p, hsa-miR-146a-5p, hsa-miR-146b-5p,
hsa-miR-1470, hsa-miR-148a-3p, hsa-miR-148b-3p, hsa-miR-149-3p, hsa-miR-149-5p, hsa-miR-150-5p, hsa-miR-1537-5p, hsa-miR-155-5p, hsa-miR-15a-5p, hsa-miR-15b-5p, hsa-miR-16-1-3p, hsa-miR-16-5p, hsa-miR-17-3p, hsa-miR-17-5p, hsa-miR-181a-2-3p, hsa-miR-181a-5p, hsa-miR-181b-5p, hsa-miR-181c-5p, hsa-miR-181d-5p, hsa-miR-1825, hsa-miR-1827, hsa-miR-183-3p, hsa-miR-183-5p, hsa-miR-185-3p, hsa-miR-185-5p,
hsa-miR-186-3p, hsa-miR-188-3p, hsa-miR-18a-3p, hsa-miR-1908-5p, hsa-miR-190a-3p, hsa-miR-192-3p, hsa-miR-192-5p, hsa-miR-193b-3p, hsa-miR-193b-5p, hsa-miR-194-3p, hsa-miR-194-5p, hsa-miR-195-5p, hsa-miR-196a-5p, hsa-miR-196b-5p, hsa-miR-197-3p, hsa-miR-1973, hsa-miR-1976, hsa-miR-199a-5p, hsa-miR-199b-5p, hsa-miR-19a-5p, hsa-miR-19b-1-5p, hsa-miR-19b-2-5p, hsa-miR-19b-3p, hsa-miR-200b-3p, hsa-miR-200b-5p,
hsa-miR-200c-3p, hsa-miR-202-3p, hsa-miR-202-5p, hsa-miR-203a-3p, hsa-miR-204-3p, hsa-miR-205-3p, hsa-miR-2052, hsa-miR-2054, hsa-miR-20a-5p, hsa-miR-20b-5p, hsa-miR-21-5p, hsa-miR-210-5p, hsa-miR-211-3p, hsa-miR-2110, hsa-miR-2115-3p, hsa-miR-2116-3p, hsa-miR-214-5p, hsa-miR-215-5p, hsa-miR-216a-3p, hsa-miR-218-5p, hsa-miR-22-3p, hsa-miR-221-3p, hsa-miR-221-5p, hsa-miR-222-3p, hsa-miR-222-5p,
hsa-miR-223-5p, hsa-miR-224-5p, hsa-miR-2278, hsa-miR-23a-3p, hsa-miR-23b-3p, hsa-miR-23c, hsa-miR-24-3p, hsa-miR-2467-3p, hsa-miR-26a-1-3p, hsa-miR-26a-2-3p, hsa-miR-26b-5p, hsa-miR-27a-3p, hsa-miR-27b-3p, hsa-miR-2861, hsa-miR-296-3p, hsa-miR-296-5p, hsa-miR-297, hsa-miR-298, hsa-miR-299-3p, hsa-miR-29a-3p, hsa-miR-300, hsa-miR-301a-3p, hsa-miR-301a-5p, hsa-miR-301b-3p, hsa-miR-301b-5p,
hsa-miR-302a-3p, hsa-miR-302a-5p, hsa-miR-302b-3p, hsa-miR-302c-3p, hsa-miR-302d-3p, hsa-miR-302e, hsa-miR-302f, hsa-miR-3065-3p, hsa-miR-3065-5p, hsa-miR-30a-3p, hsa-miR-30a-5p, hsa-miR-30b-3p, hsa-miR-30c-1-3p, hsa-miR-30c-2-3p, hsa-miR-30c-5p, hsa-miR-30d-3p, hsa-miR-30d-5p, hsa-miR-30e-3p, hsa-miR-30e-5p, hsa-miR-31-3p, hsa-miR-31-5p, hsa-miR-3116, hsa-miR-3120-3p, hsa-miR-3120-5p, hsa-miR-3130-3p,
hsa-miR-3130-5p, hsa-miR-3135a, hsa-miR-3135b, hsa-miR-3145-5p, hsa-miR-3148, hsa-miR-3150a-3p, hsa-miR-3150b-3p, hsa-miR-3153, hsa-miR-3156-3p, hsa-miR-3158-3p, hsa-miR-3161, hsa-miR-3170, hsa-miR-3173-3p, hsa-miR-3175, hsa-miR-3177-5p, hsa-miR-3178, hsa-miR-3179, hsa-miR-3183, hsa-miR-3184-5p, hsa-miR-3185, hsa-miR-3187-3p, hsa-miR-3189-3p, hsa-miR-3189-5p, hsa-miR-320a-3p, hsa-miR-320c,
hsa-miR-324-3p, hsa-miR-329-5p, hsa-miR-331-3p, hsa-miR-331-5p, hsa-miR-335-5p, hsa-miR-337-3p, hsa-miR-33a-3p, hsa-miR-340-5p, hsa-miR-342-3p, hsa-miR-34c-5p, hsa-miR-3529-3p, hsa-miR-3606-3p, hsa-miR-3606-5p, hsa-miR-361-5p, hsa-miR-3612, hsa-miR-3613-3p, hsa-miR-3616-5p, hsa-miR-3621, hsa-miR-3622a-5p, hsa-miR-3622b-5p, hsa-miR-363-5p, hsa-miR-3646, hsa-miR-365a-3p, hsa-miR-365b-3p, hsa-miR-3660,
hsa-miR-3663-5p, hsa-miR-3664-3p, hsa-miR-3665, hsa-miR-3666, hsa-miR-3672, hsa-miR-3678-3p, hsa-miR-3679-3p, hsa-miR-3680-3p, hsa-miR-3680-5p, hsa-miR-3681-3p, hsa-miR-3686, hsa-miR-3688-5p, hsa-miR-3689a-3p, hsa-miR-3689b-3p, hsa-miR-3689c, hsa-miR-369-3p, hsa-miR-3691-5p, hsa-miR-3692-3p, hsa-miR-372-3p, hsa-miR-373-3p, hsa-miR-374a-3p, hsa-miR-374a-5p, hsa-miR-374b-5p, hsa-miR-374c-5p, hsa-miR-375-3p,
hsa-miR-381-3p, hsa-miR-382-5p, hsa-miR-3915, hsa-miR-3919, hsa-miR-3924, hsa-miR-3927-3p, hsa-miR-3928-3p, hsa-miR-3929, hsa-miR-3934-5p, hsa-miR-3936, hsa-miR-3978, hsa-miR-409-3p, hsa-miR-410-3p, hsa-miR-423-5p, hsa-miR-424-5p, hsa-miR-425-3p, hsa-miR-4252, hsa-miR-4257, hsa-miR-4260, hsa-miR-4262, hsa-miR-4263, hsa-miR-4264, hsa-miR-4270, hsa-miR-4276, hsa-miR-4277,
hsa-miR-4279, hsa-miR-4282, hsa-miR-4284, hsa-miR-4287, hsa-miR-4295, hsa-miR-4300, hsa-miR-4311, hsa-miR-4324, hsa-miR-4418, hsa-miR-4423-3p, hsa-miR-4433a-5p, hsa-miR-4433b-5p, hsa-miR-4435, hsa-miR-4436b-5p, hsa-miR-4437, hsa-miR-4441, hsa-miR-4446-3p, hsa-miR-4456, hsa-miR-4457, hsa-miR-4458, hsa-miR-4464, hsa-miR-4466, hsa-miR-4469, hsa-miR-4477a, hsa-miR-4478,
hsa-miR-4482-5p, hsa-miR-4483, hsa-miR-4487, hsa-miR-4491, hsa-miR-4492, hsa-miR-4496, hsa-miR-4498, hsa-miR-4500, hsa-miR-4503, hsa-miR-4505, hsa-miR-4508, hsa-miR-450a-2-3p, hsa-miR-450b-5p, hsa-miR-4511, hsa-miR-4517, hsa-miR-4518, hsa-miR-4519, hsa-miR-4520-2-3p, hsa-miR-4520-3p, hsa-miR-4524a-3p, hsa-miR-4524a-5p, hsa-miR-4524b-3p, hsa-miR-4524b-5p, hsa-miR-4526, hsa-miR-4528,
hsa-miR-4529-5p, hsa-miR-454-3p, hsa-miR-455-3p, hsa-miR-4635, hsa-miR-4639-3p, hsa-miR-4640-5p, hsa-miR-4642, hsa-miR-4646-5p, hsa-miR-4650-3p, hsa-miR-4657, hsa-miR-4666a-5p, hsa-miR-4667-3p, hsa-miR-4668-3p, hsa-miR-4674, hsa-miR-4675, hsa-miR-4683, hsa-miR-4684-3p, hsa-miR-4685-3p, hsa-miR-4687-3p, hsa-miR-4691-5p, hsa-miR-4695-5p, hsa-miR-4699-3p, hsa-miR-4701-5p, hsa-miR-4705, hsa-miR-4707-5p,
hsa-miR-4713-5p, hsa-miR-4716-5p, hsa-miR-4718, hsa-miR-4719, hsa-miR-4720-3p, hsa-miR-4720-5p, hsa-miR-4721, hsa-miR-4722-3p, hsa-miR-4722-5p, hsa-miR-4723-3p, hsa-miR-4723-5p, hsa-miR-4725-5p, hsa-miR-4726-5p, hsa-miR-4728-5p, hsa-miR-4731-5p, hsa-miR-4736, hsa-miR-4738-3p, hsa-miR-4741, hsa-miR-4743-3p, hsa-miR-4747-5p, hsa-miR-4748, hsa-miR-4753-3p, hsa-miR-4753-5p, hsa-miR-4755-3p, hsa-miR-4757-5p,
hsa-miR-4758-3p, hsa-miR-4763-3p, hsa-miR-4763-5p, hsa-miR-4766-5p, hsa-miR-4768-5p, hsa-miR-4775, hsa-miR-4778-3p, hsa-miR-4778-5p, hsa-miR-4779, hsa-miR-4781-3p, hsa-miR-4781-5p, hsa-miR-4784, hsa-miR-4786-3p, hsa-miR-4787-5p, hsa-miR-4789-5p, hsa-miR-4794, hsa-miR-4795-3p, hsa-miR-4795-5p, hsa-miR-4797-3p, hsa-miR-4797-5p, hsa-miR-4798-3p, hsa-miR-4799-3p, hsa-miR-4803, hsa-miR-483-3p, hsa-miR-483-5p,
hsa-miR-484, hsa-miR-485-5p, hsa-miR-490-3p, hsa-miR-491-5p, hsa-miR-493-5p, hsa-miR-494-3p, hsa-miR-495-3p, hsa-miR-495-5p, hsa-miR-497-5p, hsa-miR-4999-3p, hsa-miR-4999-5p, hsa-miR-5000-5p, hsa-miR-5001-5p, hsa-miR-5007-5p, hsa-miR-5008-5p, hsa-miR-500a-5p, hsa-miR-500b-3p, hsa-miR-501-5p, hsa-miR-5011-5p, hsa-miR-502-5p, hsa-miR-503-5p, hsa-miR-504-3p, hsa-miR-504-5p, hsa-miR-505-3p, hsa-miR-506-5p,
hsa-miR-507, hsa-miR-508-5p, hsa-miR-5088-5p, hsa-miR-5089-5p, hsa-miR-509-3-5p, hsa-miR-509-3p, hsa-miR-509-5p, hsa-miR-511-3p, hsa-miR-512-3p, hsa-miR-513a-3p, hsa-miR-513b-5p, hsa-miR-513c-3p, hsa-miR-515-5p, hsa-miR-5186, hsa-miR-5189-3p, hsa-miR-518a-5p, hsa-miR-5192, hsa-miR-5193, hsa-miR-5196-5p, hsa-miR-519a-3p, hsa-miR-519b-3p, hsa-miR-519c-3p, hsa-miR-519d-3p, hsa-miR-519d-5p, hsa-miR-519e-5p,
hsa-miR-520a-3p, hsa-miR-520a-5p, hsa-miR-520b-3p, hsa-miR-520c-3p, hsa-miR-520d-3p, hsa-miR-520e-3p, hsa-miR-520f-3p, hsa-miR-520g-3p, hsa-miR-520h, hsa-miR-525-5p, hsa-miR-526b-3p, hsa-miR-527, hsa-miR-532-3p, hsa-miR-541-3p, hsa-miR-541-5p, hsa-miR-542-3p, hsa-miR-544b, hsa-miR-545-5p, hsa-miR-548a-3p, hsa-miR-548aa, hsa-miR-548ac, hsa-miR-548ae-3p, hsa-miR-548ah-3p, hsa-miR-548aj-3p, hsa-miR-548aj-5p,
hsa-miR-548am-3p, hsa-miR-548ap-3p, hsa-miR-548aq-3p, hsa-miR-548ar-3p, hsa-miR-548aw, hsa-miR-548az-3p, hsa-miR-548b-3p, hsa-miR-548bb-3p, hsa-miR-548c-3p, hsa-miR-548d-3p, hsa-miR-548e-3p, hsa-miR-548f-3p, hsa-miR-548f-5p, hsa-miR-548g-5p, hsa-miR-548h-3p, hsa-miR-548j-3p, hsa-miR-548q, hsa-miR-548s, hsa-miR-548t-3p, hsa-miR-548x-3p, hsa-miR-548x-5p, hsa-miR-548z, hsa-miR-557, hsa-miR-5572, hsa-miR-5580-3p,
hsa-miR-5582-3p, hsa-miR-5582-5p, hsa-miR-5583-3p, hsa-miR-5584-5p, hsa-miR-5587-3p, hsa-miR-5587-5p, hsa-miR-5588-3p, hsa-miR-5588-5p, hsa-miR-5589-5p, hsa-miR-5591-5p, hsa-miR-567, hsa-miR-5680, hsa-miR-5684, hsa-miR-5688, hsa-miR-5690, hsa-miR-5692a, hsa-miR-5692b, hsa-miR-5692c, hsa-miR-5693, hsa-miR-5695, hsa-miR-5698, hsa-miR-5699-5p, hsa-miR-570-3p, hsa-miR-5700, hsa-miR-573,
hsa-miR-574-3p, hsa-miR-574-5p, hsa-miR-576-3p, hsa-miR-576-5p, hsa-miR-577, hsa-miR-5787, hsa-miR-580-5p, hsa-miR-582-5p, hsa-miR-583, hsa-miR-584-3p, hsa-miR-586, hsa-miR-588, hsa-miR-590-3p, hsa-miR-592, hsa-miR-597-5p, hsa-miR-599, hsa-miR-607, hsa-miR-6073, hsa-miR-6077, hsa-miR-6079, hsa-miR-6090, hsa-miR-6124, hsa-miR-6131, hsa-miR-615-3p, hsa-miR-618,
hsa-miR-619-5p, hsa-miR-624-3p, hsa-miR-626, hsa-miR-627-3p, hsa-miR-629-3p, hsa-miR-636, hsa-miR-640, hsa-miR-642a-3p, hsa-miR-642b-3p, hsa-miR-644a, hsa-miR-646, hsa-miR-6499-3p, hsa-miR-6499-5p, hsa-miR-650, hsa-miR-6501-3p, hsa-miR-6504-3p, hsa-miR-6505-5p, hsa-miR-6506-5p, hsa-miR-6507-3p, hsa-miR-6508-3p, hsa-miR-6509-3p, hsa-miR-6509-5p, hsa-miR-651-3p, hsa-miR-6511a-3p, hsa-miR-6511b-3p,
hsa-miR-6512-3p, hsa-miR-6513-3p, hsa-miR-6514-3p, hsa-miR-6515-3p, hsa-miR-652-3p, hsa-miR-654-3p, hsa-miR-654-5p, hsa-miR-655-3p, hsa-miR-656-5p, hsa-miR-660-3p, hsa-miR-660-5p, hsa-miR-661, hsa-miR-663a, hsa-miR-663b, hsa-miR-664a-3p, hsa-miR-664a-5p, hsa-miR-665, hsa-miR-670-3p, hsa-miR-671-5p, hsa-miR-6719-3p, hsa-miR-6720-5p, hsa-miR-6724-5p, hsa-miR-6726-5p, hsa-miR-6727-3p, hsa-miR-6730-3p,
hsa-miR-6731-3p, hsa-miR-6731-5p, hsa-miR-6733-3p, hsa-miR-6733-5p, hsa-miR-6739-5p, hsa-miR-6742-3p, hsa-miR-6744-3p, hsa-miR-6745, hsa-miR-6746-5p, hsa-miR-6747-3p, hsa-miR-6748-5p, hsa-miR-6749-3p, hsa-miR-675-5p, hsa-miR-6752-3p, hsa-miR-6754-5p, hsa-miR-6755-3p, hsa-miR-6756-5p, hsa-miR-6757-3p, hsa-miR-6758-3p, hsa-miR-6759-5p, hsa-miR-6762-5p, hsa-miR-6763-3p, hsa-miR-6763-5p, hsa-miR-6766-5p, hsa-miR-6768-3p,
hsa-miR-6769a-3p, hsa-miR-6769a-5p, hsa-miR-6769b-3p, hsa-miR-6769b-5p, hsa-miR-6771-5p, hsa-miR-6773-5p, hsa-miR-6777-3p, hsa-miR-6778-3p, hsa-miR-6778-5p, hsa-miR-6779-5p, hsa-miR-6780a-5p, hsa-miR-6781-5p, hsa-miR-6783-3p, hsa-miR-6783-5p, hsa-miR-6785-5p, hsa-miR-6787-5p, hsa-miR-6788-5p, hsa-miR-6791-3p, hsa-miR-6792-3p, hsa-miR-6792-5p, hsa-miR-6793-5p, hsa-miR-6794-3p, hsa-miR-6797-5p, hsa-miR-6799-5p, hsa-miR-6800-3p,
hsa-miR-6801-3p, hsa-miR-6802-5p, hsa-miR-6808-5p, hsa-miR-6809-3p, hsa-miR-6810-3p, hsa-miR-6810-5p, hsa-miR-6811-3p, hsa-miR-6813-3p, hsa-miR-6814-5p, hsa-miR-6815-5p, hsa-miR-6816-3p, hsa-miR-6817-3p, hsa-miR-6822-3p, hsa-miR-6825-5p, hsa-miR-6827-5p, hsa-miR-6828-5p, hsa-miR-6829-3p, hsa-miR-6831-5p, hsa-miR-6833-3p, hsa-miR-6836-3p, hsa-miR-6838-5p, hsa-miR-6843-3p, hsa-miR-6845-5p, hsa-miR-6847-3p, hsa-miR-6847-5p,
hsa-miR-6848-3p, hsa-miR-6849-3p, hsa-miR-6852-5p, hsa-miR-6855-5p, hsa-miR-6857-5p, hsa-miR-6858-3p, hsa-miR-6864-3p, hsa-miR-6864-5p, hsa-miR-6865-5p, hsa-miR-6867-3p, hsa-miR-6867-5p, hsa-miR-6868-5p, hsa-miR-6869-5p, hsa-miR-6870-3p, hsa-miR-6870-5p, hsa-miR-6873-3p, hsa-miR-6876-3p, hsa-miR-6877-5p, hsa-miR-6878-3p, hsa-miR-6878-5p, hsa-miR-6881-5p, hsa-miR-6883-5p, hsa-miR-6884-5p, hsa-miR-6888-3p, hsa-miR-6888-5p,
hsa-miR-6890-5p, hsa-miR-6891-5p, hsa-miR-6893-5p, hsa-miR-6894-3p, hsa-miR-7-1-3p, hsa-miR-7-2-3p, hsa-miR-7-5p, hsa-miR-7106-5p, hsa-miR-7108-3p, hsa-miR-7108-5p, hsa-miR-7110-3p, hsa-miR-7111-5p, hsa-miR-7113-3p, hsa-miR-7150, hsa-miR-7159-3p, hsa-miR-7160-3p, hsa-miR-744-5p, hsa-miR-7515, hsa-miR-759, hsa-miR-760, hsa-miR-762, hsa-miR-764, hsa-miR-765, hsa-miR-7854-3p, hsa-miR-7977,
hsa-miR-8055, hsa-miR-8057, hsa-miR-8064, hsa-miR-8073, hsa-miR-8081, hsa-miR-8085, hsa-miR-874-5p, hsa-miR-875-3p, hsa-miR-885-5p, hsa-miR-887-5p, hsa-miR-888-3p, hsa-miR-891a-3p, hsa-miR-892b, hsa-miR-892c-5p, hsa-miR-920, hsa-miR-92a-2-5p, hsa-miR-92a-3p, hsa-miR-92b-3p, hsa-miR-93-5p, hsa-miR-939-3p, hsa-miR-939-5p, hsa-miR-940, hsa-miR-943, hsa-miR-9500, hsa-miR-98-3p,
hsa-miR-98-5p
